ETNK1
Homo sapiens, miEAA, NPInter mature

microRNAs (130):
hsa-miR-664a-3p, hsa-miR-515-3p, hsa-miR-23c, hsa-miR-4328, hsa-miR-202-3p, hsa-miR-519a-3p, hsa-miR-373-3p, hsa-miR-26a-2-3p, hsa-miR-132-3p, hsa-miR-659-3p, hsa-miR-582-3p, hsa-miR-140-3p, hsa-miR-338-3p, hsa-miR-548g-3p, hsa-miR-545-3p, hsa-miR-570-3p, hsa-miR-20b-3p, hsa-miR-16-2-3p, hsa-miR-130b-3p, hsa-miR-497-3p, hsa-miR-199a-3p, hsa-miR-30c-1-3p, hsa-miR-496, hsa-miR-4263, hsa-miR-548l,
hsa-miR-181d-5p, hsa-miR-548v, hsa-miR-584-5p, hsa-miR-4310, hsa-miR-130a-3p, hsa-miR-489-3p, hsa-miR-378a-5p, hsa-miR-367-3p, hsa-miR-93-3p, hsa-miR-519b-3p, hsa-miR-205-5p, hsa-miR-15b-5p, hsa-miR-520d-3p, hsa-miR-19b-1-5p, hsa-miR-4262, hsa-miR-26b-3p, hsa-miR-15b-3p, hsa-miR-3144-3p, hsa-miR-3065-3p, hsa-miR-205-3p, hsa-miR-218-1-3p, hsa-miR-212-3p, hsa-miR-106a-3p, hsa-miR-454-3p, hsa-miR-590-3p,
hsa-miR-4329, hsa-miR-152-3p, hsa-miR-1297, hsa-miR-4465, hsa-miR-181c-3p, hsa-miR-600, hsa-miR-3129-5p, hsa-miR-103a-2-5p, hsa-miR-16-1-3p, hsa-miR-23b-3p, hsa-miR-222-3p, hsa-miR-888-3p, hsa-miR-148a-3p, hsa-miR-499a-3p, hsa-miR-4325, hsa-miR-4295, hsa-miR-548n, hsa-miR-587, hsa-miR-301b-3p, hsa-miR-30a-3p, hsa-miR-30b-3p, hsa-miR-548a-3p, hsa-miR-466, hsa-miR-19a-3p, hsa-miR-218-2-3p,
hsa-miR-3666, hsa-miR-539-5p, hsa-miR-196a-3p, hsa-miR-548e-3p, hsa-miR-3120-3p, hsa-miR-21-3p, hsa-miR-100-3p, hsa-miR-3168, hsa-miR-548p, hsa-miR-519c-3p, hsa-miR-380-3p, hsa-miR-195-3p, hsa-miR-526b-3p, hsa-miR-3148, hsa-miR-24-2-5p, hsa-miR-4282, hsa-miR-891a-5p, hsa-miR-181b-5p, hsa-miR-641, hsa-miR-198, hsa-miR-23a-3p, hsa-miR-199b-3p, hsa-miR-4290, hsa-miR-374a-3p, hsa-miR-519e-3p,
hsa-miR-217-5p, hsa-miR-524-3p, hsa-miR-6838-5p, hsa-miR-30d-3p, hsa-miR-330-3p, hsa-miR-185-3p, hsa-miR-3162-5p, hsa-miR-148b-3p, hsa-miR-4306, hsa-miR-655-3p, hsa-miR-181a-3p, hsa-miR-556-3p, hsa-miR-424-3p, hsa-miR-1244, hsa-miR-519d-3p, hsa-miR-340-3p, hsa-miR-200a-3p, hsa-miR-30e-3p, hsa-miR-200b-3p, hsa-miR-548t-5p, hsa-miR-2110, hsa-miR-17-3p, hsa-miR-107, hsa-miR-579-3p, hsa-miR-374b-3p,
hsa-miR-3143, hsa-miR-301a-3p, hsa-miR-15a-3p, hsa-miR-2054, hsa-miR-512-3p
